microRNA set: EMX1
Species: Homo sapiens
Database: miEAA, miRTarBase mature

microRNAs (17):
hsa-miR-100-3p hsa-miR-1224-5p hsa-miR-2110 hsa-miR-3125 hsa-miR-3150b-3p hsa-miR-3915 hsa-miR-3916 hsa-miR-3928-3p hsa-miR-4271 hsa-miR-4646-5p hsa-miR-4689 hsa-miR-4725-3p hsa-miR-4784 hsa-miR-6077 hsa-miR-6780b-5p hsa-miR-6858-5p hsa-miR-6859-5p
